# positive regulation of beta-galactosidase activity (GO:1903771)

Organism: Homo sapiens
Source: miEAA, GO Annotations indirect mature

microRNAs (39):
- hsa-miR-1343-5p
- hsa-miR-19a-3p
- hsa-miR-335-5p
- hsa-miR-24-3p
- hsa-miR-191-5p
- hsa-miR-210-3p
- hsa-miR-6870-5p
- hsa-miR-6827-5p
- hsa-miR-625-5p
- hsa-miR-27a-3p
- hsa-miR-23a-3p
- hsa-miR-939-5p
- hsa-miR-4525
- hsa-miR-5698
- hsa-miR-130b-3p
- hsa-miR-4472
- hsa-miR-23b-3p
- hsa-miR-1197
- hsa-miR-7111-5p
- hsa-miR-6134
- hsa-miR-5010-5p
- hsa-miR-27b-3p
- hsa-miR-6851-5p
- hsa-miR-1233-3p
- hsa-miR-3689d
- hsa-miR-4723-5p
- hsa-miR-324-3p
- hsa-miR-615-3p
- hsa-miR-19b-3p
- hsa-miR-149-5p
- hsa-miR-6825-5p
- hsa-miR-5680
- hsa-miR-92a-2-5p
- hsa-miR-339-5p
- hsa-miR-377-3p
- hsa-miR-6799-5p
- hsa-miR-1275
- hsa-miR-4665-5p
- hsa-miR-4447
